Arachnoid cysts
Homo sapiens, Enrichr library Rare Diseases AutoRIF ARCHS4 Predictions

Set type: genes associated with a disease
Resource: https://amp.pharm.mssm.edu/geneshot/

Genes (200):
KHSRP, TRIO, PAH, DPYS, PRKCSH, F2, SEC16B, NUCB1, APOH, LRP5, ARHGEF11, SYMPK, PRODH2, NAGLU, CYP2C9, ATRN, SCRIB, APOA5, ABL1, UBR4, ARHGEF10L, LAMB2, C4BPA, SLC4A2, HPX,
AP3D1, AKT1, ZC3H7B, CIC, KDM5C, CFB, DVL3, SERPINF2, SLC39A7, APOC4-APOC2, GJB1, CERS2, EPHX1, ITIH1, RP11-958N24.1, FTCD, ITIH4, U2AF2, ATXN2L, C8A, LRRC59, TMEM259, DYNC1H1, SEC16A, F11,
DDB1, HPR, GCN1, MGAT4B, USP5, MINK1, PLG, LAMP1, CLPTM1, PLEKHM2, DNM2, MAT1A, NOP9, EIF4G1, PC, TTYH3, CLCN7, PRRC2A, CDC42BPB, NCOR2, RTEL1, SERPIND1, COL18A1, SLC26A1, ATN1,
APOC1, C4B, ASGR2, SCARB1, HUWE1, F7, MOGS, ORM2, TNS3, MBL2, BCAR1, SREBF2, HTT, ACAP3, AOX1, SEPTIN9, DAB2IP, CFHR5, C3, NOMO1, H6PD, PROC, PPP6R2, PHRF1, AFM,
PCYT2, CPB2, HDLBP, SDF4, KNG1, ARFGAP1, SMG5, A2M, NUMA1, TF, POR, TMEM63B, GANAB, ACIN1, SEC61A1, TBC1D9B, ACTN4, PRPF8, ARHGAP35, INPPL1, AGPAT3, SERPINC1, LSS, TJP2, FGB,
LONP1, SURF4, SLC2A2, RUSF1, AGXT, GRINA, NFE2L1, GTF3C1, AGT, ZSWIM8, VTN, ORM1, HPN, ALB, MEGF8, MST1, TAOK2, NDST1, GALNT2, SCAF1, CLUH, TM9SF4, FGL1, FAM168B, C8B,
GBF1, CENPB, SLC39A14, SPTAN1, ERF, MPRIP, SLC38A10, HGFAC, CHPF, LRP1, FGA, ANG, SERPINA5, ANKRD52, ITIH3, NPLOC4, SLC12A4, CYP2C8, BAG6, HSD17B6, PLXNB2, G6PC1, SUPT6H, PTPN23, GLUD1,
ANAPC2, RPTOR, UPF1, AMBP, FURIN, ATP1A1, APH1A, SBF1, BLTP2, CTNND1, SLC38A3, C4A, PCNX3, CDC42EP1, SERPINA1, INF2, ZDHHC5, SPTBN1, GAK, ALDH4A1, P4HB, NOMO2, EXOC7, INTS1, RRBP1
